HMDB Metabolites of Enzymes
Organism: Homo sapiens
Source: Harmonizome
Biomolecular interactions between metabolites and proteins, such as processing enzymes, curated from literature

1D-Myo-inositol 1,3,4,6-tetrakisphosphate: ITPK1
R-95913: BCHE, P2RY12
ADP-Ribosyl-L-arginine: ADPRH
2,5-Diamino-6-(5'-triphosphoryl-3',4'-trihydroxy-2'-oxopentyl)-amino-4-oxopyrimidine: GCH1
Sedoheptulose 1-phosphate: KHK
  A ketoheptose phosphate that has formula C7H15O10P. (Chemical Entities of Biological Interest Ontology, CHEBI_9082)
CL(20:4(5Z,8Z,11Z,14Z)/20:1(11Z)/18:2(9Z,12Z)/18:2(9Z,12Z)): APOH, CRLS1, LCLAT1
1D-Myo-inositol 1,3-bisphosphate: MTM1, PIK3C3
Cytidine 2',3'-cyclic phosphate: CNP
3 beta-Hydroxy-5-cholestenoate: CYP27A1, CYP7B1
Biotin amide: BTD
  A monocarboxylic acid amide derived from biotin. (Chemical Entities of Biological Interest Ontology, CHEBI_16615)
N-Acetyl-glucosamine 1-phosphate: PGM3, UAP1, UAP1L1
Benzoyl phosphate: ACYP1, ACYP2
  An acyl monophosphate that has formula C7H7O5P. (Chemical Entities of Biological Interest Ontology, CHEBI_3038)
1-Pyrroline-5-carboxylic acid: ALDH4A1, PRODH, PRODH2, PYCR1, PYCR2, PYCR3
  A 1-pyrrolinecarboxylic acid that is 1-pyrroline in which one of the hydrogens at position 5 is replaced by a carboxy group. (Chemical Entities of Biological Interest Ontology, CHEBI_1372)
15-Keto-prostaglandin F2a: HPGD
Prostaglandin E1: CBR1
  A prostaglandins E that has formula C20H34O5. (Chemical Entities of Biological Interest Ontology, CHEBI_15544)
1-(beta-D-Ribofuranosyl)-1,4-dihydronicotinamide: NQO2
  A pyridine nucleoside consisting of 1,4-dihydronicotinamide with a beta-D-ribofuranosyl moiety at the 1-position. (Chemical Entities of Biological Interest Ontology, CHEBI_55458)
alpha-Fluoro-beta-alanine: UPB1
  An organonitrogen compound that has formula C3H6FNO2. (Chemical Entities of Biological Interest Ontology, CHEBI_80626)
Hydrogen: HVCN1
  A monoatomic hydrogen that has formula H. (Chemical Entities of Biological Interest Ontology, CHEBI_29235)
D-Sedoheptulose 7-phosphate: SHPK, TALDO1, TKT, TKTL1, TKTL2
Cholest-5-ene-3-beta,7-alpha-diol: HSD3B7
  The 7alpha-hydroxy derivative of cholesterol. (Chemical Entities of Biological Interest Ontology, CHEBI_17500)
CL(22:6(4Z,7Z,10Z,13Z,16Z,19Z)/18:2(9Z,12Z)/18:2(9Z,12Z)/18:2(9Z,12Z)): APOH, CRLS1, LCLAT1
Inositol cyclic phosphate: ANXA3
17-alpha,20-alpha-Dihydroxypregn-4-en-3-one: AKR1C1
Alpha-Lactose: B4GALT1, B4GALT2, GLB1, GLTP, LALBA, LCT
  The alpha-anomer of lactose. (Chemical Entities of Biological Interest Ontology, CHEBI_36219)
Iminoerythrose 4-phosphate: TKT, TKTL1, TKTL2
  An alditol 4-phosphate that has formula C4H10NO6P. (Chemical Entities of Biological Interest Ontology, CHEBI_31692)
CL(18:2(9Z,12Z)/18:2(9Z,12Z)/18:2(9Z,12Z)/18:3(6Z,9Z,12Z)): APOH, CRLS1, LCLAT1
D-Tagatose 6-phosphate: PFKL, PFKM, PFKP
CL(20:1(11Z)/18:2(9Z,12Z)/18:2(9Z,12Z)/18:1(11Z)): APOH, CRLS1, LCLAT1
CL(20:3(8Z,11Z,14Z)/20:3(5Z,8Z,11Z)/18:2(9Z,12Z)/18:2(9Z,12Z)): APOH, CRLS1, LCLAT1
Ethyl carbamate: AOX1, MPO, PLA2G4A
  A carbamate ester obtained by the formal condensation of ethanol with carbamic acid. It has been found in alcoholic beverages. (Chemical Entities of Biological Interest Ontology, CHEBI_17967)
